Epithelial cell:Endometrium
Homo sapiens, Enrichr library CellMarker Augmented 2021

Set type: marker genes of a cell type
Resource: http://biocc.hrbmu.edu.cn/CellMarker/

Genes (98):
- CD300A (CD300a molecule)
- HSD17B11 (hydroxysteroid 17-beta dehydrogenase 11)
- MLKL (mixed lineage kinase domain like pseudokinase)
- RIPK3 (receptor interacting serine/threonine kinase 3)
- CYBA (cytochrome b-245 alpha chain)
- IRF8 (interferon regulatory factor 8)
- LYZ (lysozyme)
- SIGLEC22P (sialic acid binding Ig like lectin 22, pseudogene)
- LGALS9 (galectin 9)
- TMEM150B (transmembrane protein 150B)
- PLAUR (plasminogen activator, urokinase receptor)
- GPR132 (G protein-coupled receptor 132)
- CD300LB (CD300 molecule like family member b)
- PIWIL4 (piwi like RNA-mediated gene silencing 4)
- ADPGK (ADP dependent glucokinase)
- LYN (LYN proto-oncogene, Src family tyrosine kinase)
- ARL11 (ARF like GTPase 11)
- SPN (sialophorin)
- TIFAB (TIFA inhibitor)
- CCRL2 (C-C motif chemokine receptor like 2)
- CLEC12A (C-type lectin domain family 12 member A)
- GPR141 (G protein-coupled receptor 141)
- PYCARD (PYD and CARD domain containing)
- PRSS57 (serine protease 57)
- RBMS1P1 (RNA binding motif single stranded interacting protein 1 pseudogene 1)
- TNFRSF1B (TNF receptor superfamily member 1B)
- TFEC (transcription factor EC)
- PTGER2 (prostaglandin E receptor 2)
- IL17RA (interleukin 17 receptor A)
- PIK3R5 (phosphoinositide-3-kinase regulatory subunit 5)
- PTPN7 (protein tyrosine phosphatase non-receptor type 7)
- PIK3CG (phosphatidylinositol-4,5-bisphosphate 3-kinase catalytic subunit gamma)
- THEMIS2 (thymocyte selection associated family member 2)
- ADCY7 (adenylate cyclase 7)
- NMI (N-myc and STAT interactor)
- SLC7A7 (solute carrier family 7 member 7)
- CTSG (cathepsin G)
- RAB27A (RAB27A, member RAS oncogene family)
- DOCK2 (dedicator of cytokinesis 2)
- APOBR (apolipoprotein B receptor)
- C16orf54 (chromosome 16 open reading frame 54)
- CD300C (CD300c molecule)
- VAV1 (vav guanine nucleotide exchange factor 1)
- MS4A3 (membrane spanning 4-domains A3)
- CASP10 (caspase 10)
- RIN3 (Ras and Rab interactor 3)
- RASGRP4 (RAS guanyl releasing protein 4)
- NRROS (negative regulator of reactive oxygen species)
- CACNA2D4 (calcium voltage-gated channel auxiliary subunit alpha2delta 4)
- GPR84 (G protein-coupled receptor 84)
- EMILIN2 (elastin microfibril interfacer 2)
- CD33 (CD33 molecule)
- GFI1 (growth factor independent 1 transcriptional repressor)
- GPR35 (G protein-coupled receptor 35)
- IRAK3 (interleukin 1 receptor associated kinase 3)
- CSF2RB (colony stimulating factor 2 receptor subunit beta)
- OSM (oncostatin M)
- GBGT1 (globoside alpha-1,3-N-acetylgalactosaminyltransferase 1 (FORS blood group))
- SLC17A9 (solute carrier family 17 member 9)
- PIK3AP1 (phosphoinositide-3-kinase adaptor protein 1)
- FES (FES proto-oncogene, tyrosine kinase)
- LAT2 (linker for activation of T cells family member 2)
- RAB44 (RAB44, member RAS oncogene family)
- GPA33 (glycoprotein A33)
- P2RX1 (purinergic receptor P2X 1)
- MPO (myeloperoxidase)
- SH2B3 (SH2B adaptor protein 3)
- SIGLEC12 (sialic acid binding Ig like lectin 12)
- LAIR1 (leukocyte associated immunoglobulin like receptor 1)
- PLCB2 (phospholipase C beta 2)
- SERPINB1 (serpin family B member 1)
- PTGER4 (prostaglandin E receptor 4)
- ELF4 (E74 like ETS transcription factor 4)
- RAC2 (Rac family small GTPase 2)
- KCNE3 (potassium voltage-gated channel subfamily E regulatory subunit 3)
- STK17B (serine/threonine kinase 17b)
- CD244 (CD244 molecule)
- BST1 (bone marrow stromal cell antigen 1)
- CEBPE (CCAAT enhancer binding protein epsilon)
- OSCAR (osteoclast associated Ig-like receptor)
- SIRPD (signal regulatory protein delta)
- CLEC4D (C-type lectin domain family 4 member D)
- CTSS (cathepsin S)
- ATP8B4 (ATPase phospholipid transporting 8B4 (putative))
- TLDC2 (TBC/LysM-associated domain containing 2)
- CEACAM4 (CEA cell adhesion molecule 4)
- TLR8 (toll like receptor 8)
- CD300LF (CD300 molecule like family member f)
- MYO1F (myosin IF)
- TOR4A (torsin family 4 member A)
- SIGLEC5 (sialic acid binding Ig like lectin 5)
- FERMT3 (FERM domain containing kindlin 3)
- SUSD1 (sushi domain containing 1)
- RNASE3 (ribonuclease A family member 3)
- LY75 (lymphocyte antigen 75)
- RNASE2 (ribonuclease A family member 2)
- FUT4 (fucosyltransferase 4)
- NLRP3 (NLR family pyrin domain containing 3)
